microRNA set: multicellular organismal-level chemical homeostasis (GO:0140962)
Species: Mus musculus
Database: miEAA, GO Annotations indirect mature

microRNAs (2):
mmu-miR-24-3p, mmu-miR-324-3p
